Organism: Danio rerio
Source: Alliance of Genome Resources curated wild-type expression
Aspect: zebrafish anatomy

Genes expressed here (19):
- st8sia4 (ST8 alpha-N-acetyl-neuraminide alpha-2,8-sialyltransferase 4): (Adult, RNA in situ) PMID:18095350
- pmch (pro-melanin-concentrating hormone): (Adult, immunohistochemistry) PMID:19827161
- ucp1 (uncoupling protein 1): (Adult, RNA in situ) PMID:21464954
- slc25a14 (solute carrier family 25 member 14): (Adult, RNA in situ) PMID:21464954
- septin8b (septin 8b): (Adult, RNA in situ) PMID:28414113
- st8sia2 (ST8 alpha-N-acetyl-neuraminide alpha-2,8-sialyltransferase 2): (Adult, RNA in situ) PMID:18095350
- slc25a27 (solute carrier family 25 member 27): (Adult, RNA in situ) PMID:21464954
- mdkb (midkine b): (Adult, RNA in situ) PMID:12743018
- slc17a7a (solute carrier family 17 member 7a): (Adult, immunohistochemistry) PMID:19371731
- septin8a (septin 8a): (Adult, RNA in situ) PMID:28414113
- hemgn (hemogen): (Adult, RNA in situ) PMID:30097520
- reln (reelin): (Adult, immunohistochemistry) PMID:31323192; (Juvenile:Days 30-44, immunohistochemistry) PMID:31323192
- etv5b (ETS variant transcription factor 5b): (Adult, RNA in situ) PMID:18666124
- ucp2 (uncoupling protein 2): (Adult, RNA in situ) PMID:21464954
- ppp1r1b (protein phosphatase 1, regulatory (inhibitor) subunit 1B): (Adult, immunohistochemistry) PMID:27540357
- ucp3 (uncoupling protein 3): (Adult, RNA in situ) PMID:21464954
- hcrt (hypocretin neuropeptide precursor): (Adult, RNA in situ) PMID:19966231
- fgf8a (fibroblast growth factor 8a): (Adult, RNA in situ) PMID:18666124
- kiss1ra (KISS1 receptor a): (Adult, immunohistochemistry) PMID:31471710

Structure: cerebellar crest
Portion of tissue composed of parallel fibers that originate at the granular eminence that overlays the rhombencephalic lateral line region. Also termed the molecular layer.
Identifier: ZFA:0000636
Synonyms: crista cerebellaris molecular layer
Parent terms: is a anatomical entity; is a portion of tissue; part of medial octavolateralis nucleus
